ZNF573 (zinc finger protein 573)
Homo sapiens, ChEA3 tissue library, hematopoietic

Content: genes co-expressed with the factor in samples of this tissue

Co-expressed genes (300):
AC091813.2, CFTRP1, OR6J1, CICP1, LYZL1, ATP13A5, RP11-1152B5.1, HMGA1P5, GTF3AP6, AC130464.1, LCE6A, FTLP17, CYP4F60P, OR2AS1P, OR5BB1P, MTND6P15, RP11-294C11.1, RP11-436P7.2, OR4K3, AC012075.1, RP11-702L6.1, RP11-483E23.3, LHFPL7, RPS3AP54, VN1R53P,
RP11-451O13.1, AC007383.6, SLC38A8, TMCO5B, RP11-301G19.2, GDF5-AS1, HSD3B2, RP1, MMP21, RP5-1136G2.1, C1orf94, RTBDN, LGI3, SLC7A4, RP11-506B6.7, RP5-1108M17.5, DRD5P1, RP11-356O22.4, TMPRSS6, GPR149, CAMK2N2, FAM153B, HSPB9, TCEA1P3, PDCL3P3,
AC010904.1, DRD1, SFTPC, KCNU1, ZNF807P, KLHL33, CGREF1, FDPSP1, MYOZ2, CYCSP38, GFAP, RP11-475I24.7, RP11-308D16.2, RGR, ACP7, SLC25A6P2, TMEM161BP1, RP11-403P14.1, DUX4L16, BTF3P4, CCDC169, HHLA1, FGF19, AC005014.5, RP3-393P12.1,
COX7B2, SLC44A3-AS1, CASP14, HERC3, RP11-567M21.3, IFT22, RP11-674I16.1, HSD11B1L, RUFY2, CTD-2666L21.3, RP5-1198O20.5, RP11-10O17.1, BIN2P2, MICOS10P2, HNRNPA1P3, SEMA4C, ANXA9, CTC-756D1.1, SYTL5, PRPS1L1, FGF5, GRAMD4P3, BCAN, PCDHB9, ARHGAP22,
RP11-613F7.1, NAPSA, ZNF493, KLHL27, HMGN2P13, VSTM4, AP006285.1, AP006285.2, COMMD9, ZC3H11D, PGK2, OR7E94P, CDKL5, MSRB1P1, RP11-7G12.1, CACNA1B, MOSPD2, SPATC1, OR11A1, C15orf40, ZNF786, NPM1P31, ITIH5, NPAP1, CTNNA3,
RP4-665N4.4, PBOV1, DMKN, SCGB3A2, RP11-242D8.3, RBM22P2, CXXC1P1, CHRNA5, DNAJC15, AL121578.7, RP11-310N16.1, MLECP1, RP11-151H2.1, B3GNT6, RAD51C, CHCHD2P9, TSGA10, SLC37A2, COL28A1, NKAP, CLUHP10, PIGM, AC015849.14, AMBN, SGO1P1,
DEPDC4, ENAM, MAN2B2, URB1, CT476828.20, RP11-566K19.12, ZKSCAN3, KCNG1, HNRNPA1P27, ZNF70, UBE2D4, MOB3C, GABRP, TBC1D5, RP11-348H3.2, NRDE2, GYS2, PGDP1, TAS2R64P, NF1P8, RILPL1, POU6F1, AC138645.1, RP11-42O15.2, CHADL,
PTMAP5, RP11-895M11.2, RPS2P55, CAMK1D, MYBPC2, ZNF793, MYO10, PCDHA10, RP11-1109M24.13, RP11-47I22.4, MKRN4P, ECHDC2, KMO, MARCHF9, CACNA1D, RP11-468E2.4, ASCC1, CLUHP4, RP11-76H14.2, RP11-354K4.1, PLEKHA6, PYY, RWDD2A, MRE11P1, RARRES2P1,
FAAP24, RP11-153I24.5, CHRNA7, RP11-307A17.2, FDPSP8, TCP11L1, PRSS27, LINC02210, HYLS1, POMK, ERVMER34-1, TPI1P3, ETF1P3, BMP8B, PDE7B, RP11-388B24.4, PURG, CNDP1, CYP2B7P, AC004692.5, CDH18, BRIP1, RPL7AP57, MGAT4C, MUC21,
MRM3P1, DDX50P1, PKNOX1, HMGN2P15, EARS2, THNSL2, ATP5PBP4, RP11-624J6.2, CD151, TRMT10B, KCNH6, AFG2A, CUX2, DNAH9, FBXO31, AC007679.1, ZNF483, WDPCP, KRTAP21-3, DRD4, RPS20P22, PLPP2, TAF1L, ARHGEF35, NOTCH4,
ABC8-43014700C16.1, SLC35E2A, CTB-79E8.3, CD209, OFCC1, NUBPL, SEMA3D, CBX1P3, C4BPA, LRRC36, RP11-413E6.11, GRHL2, RP11-1348G14.1, TCF12, EEF1AKMT2, PAK4, TMEM52B, KCNJ15, FER1L4, HMGB1P37, SLC2A14, BNIP3P41, TMEM231, CTD-3006G17.2, RBM43,
AF146191.1, UGT2B7, RP11-1259L22.2, GPX2, SHH, B3GALT1, LDOC1, DAB2, GPC2, BMP5, GGT5, DGKB, MSX1, FAN1, DNAL1, CX3CL1, GGT6, ZNF599, PRELID2, OCLN, FABP2, RGS12, SGSM1, MFAP3, AP003385.2
